# thin stria vascularis

Organism: Mus musculus
Source: Mouse Genome Informatics, Mammalian Phenotype annotations of single-gene genotypes

reduced thickness of the stratified, secretory epithelium which lines the upper part of the cochlear spiral ligament and maintains potassium ion homeostasis in the endolymph

Genes whose perturbation gives this phenotype (10):
- Myo7a (myosin VIIA): Myo7a<tm1b(EUCOMM)Wtsi>/Myo7a<tm1b(EUCOMM)Wtsi> PMID:31824252
- Marveld2 (MARVEL (membrane-associating) domain containing 2): Marveld2<tm1.1Sria>/Marveld2<tm1.1Sria> PMID:23979167
- Ednrb (endothelin receptor type B): Ednrb<WS4>/Ednrb<WS4> PMID:11773966
- Kit (Kit proto-oncogene receptor tyrosine kinase): Kit<W-v>/Kit<W-v> PMID:5473311; Kit<Wads>/Kit<Wads> PMID:15731517; Kit<W-v>/Kit<W-v> PMID:1490901
- Hgf (hepatocyte growth factor): Hgf<tm1Tbf>/Hgf<tm1Tbf> PMID:32152201; Hgf<tm1.1Tbf>/Hgf<tm1.1Tbf> PMID:32152201
- S1pr2 (sphingosine-1-phosphate receptor 2): S1pr2<tm1Ajml>/S1pr2<tm1Ajml> PMID:16945494
- Kcnq1 (potassium voltage-gated channel, subfamily Q, member 1): Kcnq1<tm1Apf>/Kcnq1<tm1Apf> PMID:15891643
- Slc26a4 (solute carrier family 26, member 4): Slc26a4<tm1Egr>/Slc26a4<tm1Egr> PMID:14690057
- Sod1 (superoxide dismutase 1, soluble): Sod1<tm1Leb>/Sod1<tm1Leb> PMID:16055286
- Mitf (melanogenesis associated transcription factor): Mitf<mi-bw>/Mitf<mi-bw> PMID:7852195; Mitf<mi-ce>/Mitf<mi-ce> PMID:8776879

Identifier: MP:0004364
Parent terms: is a abnormal stria vascularis morphology
